Organism: Homo sapiens
Source: Enrichr library Rare Diseases GeneRIF ARCHS4 Predictions
Set type: genes associated with a disease
Resource: https://www.ncbi.nlm.nih.gov/gene/about-generif

Genes (200):
SREBF1 TNRC18 TDRD1 CALR RUSF1 ATP2A2 HNRNPUL2 RAI1 ABL1 PNPLA2 CEP170B HNRNPUL2-BSCL2 TMEM94 LRP5 SP1 CORO1B SCAF1 NAGLU SACK1H TRIM28 ZNF664 CTBP1 PRUNE2 ZC3H7B CANT1
AKT1 FAM120A VWA1 MARK2 ERF PIEZO1 DVL3 RALGAPB PLCB3 ZSWIM8 TAOK2 UPF1 PLXNB3 CFD RHOB ANAPC2 TBC1D9B MED13L NACC1 MTCL2 ACP3 HNRNPUL1 NUMA1 PRRC2A CIC
ECPAS PI4KA CLUH CNOT12 PLXNB2 GCN1 BCL9L ARHGAP35 ZNF592 DNM2 CAPNS1 SKI NKX3-1 NUFIP2 ZNF865 TCF20 ITPR3 ARFGEF3 TRIB1 KDM5C RAD23B SEPTIN9 ANKRD52 ATXN2L NCOR2
ZDHHC5 NOP9 WNK1 TMEM63B EEF2 KDM2A PSMD3 PRPF8 PHF12 MYO1C MCM3AP INTS1 PHRF1 GNB2 DIDO1 LASP1 SRRM2 PTPA FOXA1 PRR12 ACTN4 RERE TM9SF3 REPIN1 SREBF2
ORMDL3 NFE2L1 BRD2 PTPRF EIF4G1 SCRIB MEGF8 SIPA1L3 DNAJC5 NDST1 FAM168B SLC39A7 AP3D1 SPATA20 FLNB ERGIC1 BLTP2 SPTBN2 NFIX SMG5 LARP1 CASKIN2 RAB5B BCAM SPON2
CENPB PBX2 HDLBP KLK2 MSL1 TGOLN2 ATN1 HID1 PTPN23 CRH UBR4 ADCY6 BPI SRCAP EXOC7 SLC2A10 KDM3B GRINA APP DAG1 HNRNPL DOP1B GGT5 GNB1 SRMS
SH3BP5L KMT2B ARHGEF11 CSF1 HUWE1 MMP8 IGF2R CDK12 ATP2C1 GPR107 MGAT4B PPP1R9B BAZ2A P4HB HCFC1 KLC2 GANAB DEFA4 TRRAP AGRN GTF3C1 INPPL1 MLLT6 MINK1 HECTD4
B4GALT5 U2AF2 SUPT6H DEFA1 PRRC2B RXRA SLC4A2 PCNX3 BAG6 ACIN1 TSKU CHD3 FGFRL1 CLPTM1 CDC42BPB EPN3 CNOT3 ACACA SEC16A PGLYRP1 ATXN7L3 EP300 LSS HIRA CDC42BPG

Gene set: Nonseminomatous germ cell tumor
